# type 1 fibroblast growth factor receptor binding (GO:0005105)

Organism: Mus musculus
Source: miEAA, GO Annotations indirect mature

microRNAs (12):
- mmu-miR-124-5p
- mmu-miR-129-5p
- mmu-miR-136-5p
- mmu-miR-149-5p
- mmu-miR-181a-5p
- mmu-miR-297a-5p
- mmu-miR-297b-5p
- mmu-miR-297c-5p
- mmu-miR-340-5p
- mmu-miR-592-5p
- mmu-miR-669n
- mmu-miR-758-3p
